NFATC1 (nuclear factor of activated T cells 1) (part 2 of 5)
Homo sapiens, GTRD 20.06

Method: at least one ChIP-seq meta-cluster of the factor in the promoter, -1000 to +100 bp from the transcription start site

Bound genes, continued:
CSMD1 CSMD2-AS1 CSNK1A1 CSNK1D CSNK1E CSNK1G1 CSNK1G2 CSNK1G3 CSNK2A1 CSNK2B CSPP1 CSRNP2 CSRP1 CSRP1-AS1 CSRP2 CST3 CST7 CSTB CSTF1 CSTF2 CSTF2T CSTF3 CSTF3-DT CSTPP1 CT62
CTB-30L5.1 CTBP1 CTBP1-DT CTBP2 CTBS CTC1 CTCF CTDNEP1 CTDP1 CTDSP1 CTDSP2 CTDSPL CTDSPL2 CTF1 CTH CTHRC1 CTIF CTLA4 CTNNA1 CTNNA1-AS1 CTNNAL1 CTNNB1 CTNNBIP1 CTNNBL1 CTNND1
CTNS CTPS1 CTPS2 CTR9 CTRB1 CTSA CTSB CTSC CTSD CTSF CTSH CTSL CTSO CTSS CTSV CTSW CTSZ CTTN CTTNBP2NL CTU1 CTU2 CUEDC1 CUEDC2 CUL1 CUL2
CUL3 CUL4A CUL4B CUL5 CUL7 CUL9 CUTA CUTC CUZD1 CWC15 CWC22 CWC25 CWC27 CWF19L1 CWF19L2 CX3CL1 CXCL1 CXCL2 CXCL3 CXCL8 CXCR3 CXCR4 CXCR5 CXorf38 CXorf58
CXXC1 CYB561 CYB561A3 CYB561D1 CYB561D2 CYB5A CYB5B CYB5D1 CYB5D2 CYB5R1 CYB5R2 CYB5R3 CYB5R4 CYB5R5 CYBA CYBC1 CYBRD1 CYC1 CYCS CYFIP1 CYFIP2 CYLD CYP19A1 CYP1B1 CYP1B1-AS1
CYP20A1 CYP27A1 CYP27B1 CYP2AB1P CYP2R1 CYP2T1P CYP2U1 CYP2U1-AS1 CYP39A1 CYP46A1 CYP4V2 CYP4X1 CYP51A1 CYP51A1-AS1 CYREN CYRIA CYRIB CYSRT1 CYSTM1 CYTH1 CYTH2 CYTH3 CYTH4 CYTOR CYYR1
CZIB CZIB-DT D2HGDH DAAM1 DAAM2-AS1 DAB2 DACH1 DACT3 DACT3-AS1 DAD1 DAG1 DAGLB DALRD3 DANCR DANT2 DAP DAP-DT DAP3 DAPK1 DAPK3 DAPP1 DARS1-AS1 DARS2 DAW1 DAXX
DAZAP1 DAZAP2 DBF4 DBF4B DBI DBIL5P DBN1 DBNDD1 DBNL DBP DBR1 DBT DCAF1 DCAF10 DCAF11 DCAF12 DCAF13 DCAF16 DCAF17 DCAF4 DCAF5 DCAF6 DCAF7 DCAF8 DCAKD
DCBLD1 DCBLD2 DCDC1 DCHS1 DCK DCLK2 DCLRE1A DCLRE1B DCLRE1C DCP1A DCP1B DCP2 DCPH1 DCTD DCTN1 DCTN2 DCTN3 DCTN4 DCTN5 DCTN6 DCTN6-DT DCTPP1 DCUN1D1 DCUN1D2 DCUN1D3
DCUN1D4 DCUN1D5 DCXR DCXR-DT DDA1 DDAH1 DDAH2 DDB1 DDB2 DDHD1 DDHD1-DT DDHD2 DDI2 DDIAS DDIT3 DDIT4 DDIT4-AS1 DDOST DDR1 DDR2 DDRGK1 DDX1 DDX10 DDX11 DDX11-AS1
DDX17 DDX18 DDX19A DDX19A-DT DDX19B DDX21 DDX23 DDX24 DDX25 DDX27 DDX28 DDX31 DDX39A DDX39B DDX39B-AS1 DDX3X DDX3Y DDX41 DDX42 DDX46 DDX47 DDX49 DDX5 DDX50 DDX51
DDX52 DDX54 DDX55 DDX56 DDX59 DDX6 DDX60L DEAF1 DECR1 DECR2 DEDD2 DEF6 DEF8 DEFB113 DEFB124 DEGS1 DEK DELE1 DEMA1 DENND10 DENND11 DENND1A DENND1B DENND1C DENND2B
DENND2C DENND2D DENND3 DENND3-AS1 DENND4A DENND4B DENND4C DENND5A DENND5B DENND5B-AS1 DENND6A DENND6A-DT DENND6B DENR DEPDC1B DEPDC4 DEPDC5 DEPP1 DERA DERL1 DERL2 DERL3 DESI1 DESI2 DET1
DEXI DFFA DFFB DGAT1 DGCR2 DGCR6L DGCR8 DGKA DGKD DGKE DGKH DGKQ DGKZ DGLUCY DGUOK DGUOK-AS1 DHCR24 DHCR7 DHCR7-DT DHDDS DHFR DHFR2 DHODH DHPS DHRS1
DHRS11 DHRS12 DHRS13 DHRS3 DHRS4 DHRS4-AS1 DHRS4L2 DHRS7B DHTKD1 DHX15 DHX16 DHX30 DHX32 DHX33 DHX35 DHX36 DHX37 DHX38 DHX40 DHX57 DHX58 DHX8 DHX9 DIABLO DIAPH1
DIAPH1-AS1 DIAPH2-AS1 DIAPH3 DICER1 DICER1-AS1 DIDO1 DIMT1 DIO3OS DIP2A DIP2B DIPK1A DIPK2A DIPK2B DIS3 DIS3L DIS3L-AS1 DIS3L2 DISC1 DISP3 DIXDC1 DKC1 DKK1 DKK3 DKKL1 DLAT
DLC1 DLD DLEC1 DLEU2 DLG1 DLG1-AS1 DLG2 DLG3 DLG4 DLG5 DLGAP1-AS6 DLGAP4 DLGAP4-AS1 DLGAP5 DLK1 DLL1 DLL4 DLST DMAC2 DMAC2L DMAP1 DMC1 DMD DMGDH DMPK
DMRTA1 DMTF1 DMTF1-AS1 DMTN DMWD DMXL1 DNA2 DNAAF1 DNAAF10 DNAAF11 DNAAF19 DNAAF2 DNAAF4 DNAAF4-CCPG1 DNAAF5 DNAAF8 DNAAF9 DNAH14 DNAH2 DNAH7 DNAH9 DNAI1 DNAI4 DNAI7 DNAJA1
DNAJA2 DNAJA2-DT DNAJA3 DNAJA4 DNAJA4-DT DNAJB1 DNAJB11 DNAJB12 DNAJB13 DNAJB14 DNAJB2 DNAJB4 DNAJB5 DNAJB5-DT DNAJB6 DNAJB6P8 DNAJB9 DNAJC1 DNAJC10 DNAJC11 DNAJC13 DNAJC14 DNAJC16 DNAJC17 DNAJC19
DNAJC2 DNAJC21 DNAJC24 DNAJC25 DNAJC25-GNG10 DNAJC27 DNAJC27-AS1 DNAJC28 DNAJC3-DT DNAJC30 DNAJC4 DNAJC5B DNAJC6 DNAJC7 DNAJC8 DNAJC9 DNAJC9-AS1 DNAL1 DNAL4 DNALI1 DNASE1 DNASE1L1 DNASE1L3 DNASE2 DNHD1
DNM1 DNM1L DNM2 DNM3 DNMBP-AS1 DNMT1 DNMT3A DNPEP DNPEP-AS1 DNPH1 DNTTIP1 DNTTIP2 DOCK1 DOCK10 DOCK11 DOCK5 DOCK7-DT DOCK8 DOCK9 DOHH DOK1 DOK3 DOK4 DOK5 DOLK
DONSON DOP1A DOP1B DORIP1 DOT1L DPAGT1 DPCD DPF2 DPF3 DPH1 DPH2 DPH3 DPH5 DPH5-DT DPH6 DPH6-DT DPH7 DPM1 DPM3 DPP3 DPP8 DPP9 DPY19L1 DPY19L2 DPY19L2P2
DPY19L2P3 DPY19L3 DPY19L3-DT DPY19L4 DPY30 DPYD DPYSL2 DPYSL3 DQX1 DR1 DRAM1 DRAM2 DRAP1 DRC10 DRC11 DRC3 DRC4 DRC8 DRC9 DRG1 DRG2 DROSHA DSCAML1 DSCC1 DSCR10
DSE DSEL DSN1 DST DSTN DSTYK DTD1 DTD1-AS1 DTD2 DTL DTNA DTNB DTNBP1 DTWD1 DTWD2 DTX1 DTX3 DTX3L DTYMK DUBR DUS1L DUS2 DUS3L DUS4L DUSP1
DUSP10 DUSP11 DUSP12 DUSP14 DUSP16 DUSP18 DUSP19 DUSP2 DUSP22 DUSP23 DUSP28 DUSP3 DUSP4 DUSP5 DUSP6 DUSP7 DUT DUX4L17 DUX4L18 DVL1 DVL2 DVL3 DXO DYM DYNC1I2
DYNC1LI1 DYNC1LI2 DYNC1LI2-DT DYNC2I1 DYNC2I2 DYNC2LI1 DYNLL1 DYNLL2 DYNLRB1 DYNLRB2 DYNLT1 DYNLT2 DYNLT2B DYNLT3 DYNLT4 DYNLT5 DYRK1A DYRK1B DYRK2 DYRK3 DYRK3-AS1 DYRK4 DYSF DZANK1 DZIP1
DZIP1L DZIP3 E2F2 E2F3 E2F4 E2F5 E2F6 E2F7 E4F1 EAF1 EAF2 EAPP EARS2 EBAG9 EBF1 EBF2 EBF4 EBLN3P EBNA1BP2 EBP EBPL ECD ECE1 ECE2 ECH1
ECHDC1 ECHDC2 ECHS1 ECI1 ECI2 ECI2-DT ECM1 ECPAS ECSCR ECSIT ECT2 ECT2L EDC3 EDC4 EDEM1 EDEM2 EDEM3 EDF1 EDIL3 EDIL3-DT EDN1 EDRF1 EDRF1-DT EEA1 EED
EEF1A1 EEF1A1P23 EEF1A1P4 EEF1AKMT1 EEF1AKMT2 EEF1AKMT3 EEF1B2 EEF1D EEF1E1 EEF1G EEF2 EEF2K EEF2KMT EEFSEC EEIG1 EEIG2 EFCAB11 EFCAB12 EFCAB13 EFCAB14 EFCAB5 EFCAB6 EFCAB6-DT EFCAB7 EFCC1
EFEMP1 EFEMP2 EFHB EFHC1 EFHD1 EFHD2 EFL1 EFNA1 EFNA3 EFNA4 EFNA4-EFNA3 EFNA5 EFNB1 EFNB2 EFNB3 EFTUD2 EGFL7 EGFLAM-AS5 EGFR EGLN2 EGLN3 EGR1 EGR2 EGR3 EHBP1
EHBP1L1 EHD1 EHD2 EHD3 EHD4 EHHADH EHMT1 EHMT2 EI24 EID1 EID2B EIF1 EIF1AD EIF1AX EIF1B EIF2A EIF2AK1 EIF2AK2 EIF2AK3 EIF2AK3-DT EIF2AK4 EIF2B1 EIF2B2 EIF2B3 EIF2B4
EIF2B5 EIF2D EIF2S1 EIF2S2 EIF2S3 EIF3A EIF3B EIF3D EIF3E EIF3F EIF3G EIF3H EIF3I EIF3J EIF3J-DT EIF3K EIF3L EIF3M EIF4A1 EIF4A2 EIF4A3 EIF4E EIF4E2 EIF4E3 EIF4EBP1
EIF4EBP2 EIF4EBP3 EIF4ENIF1 EIF4G1 EIF4G2 EIF4G3 EIF4H EIF5 EIF5A EIF5A2 EIF5B EIF6 EIPR1 ELAC2 ELAPOR2 ELAVL1 ELF1 ELF2 ELFN2 ELK1 ELK3 ELK4 ELL ELL2 ELL3
ELMO1 ELMO2 ELMOD2 ELMOD3 ELN-AS1 ELOA ELOA-AS1 ELOB ELOC ELOF1 ELOVL1 ELOVL4 ELOVL5 ELP1 ELP2 ELP3 ELP4 ELP5 ELP6 EMC1 EMC1-AS1 EMC10 EMC2 EMC3 EMC4
EMC6 EMC7 EMC8 EMC9 EMCN EMD EME1 EME2 EMG1 EMG1-1 EMILIN2 EML1 EML2 EML2-AS1 EML3 EML4 EML6 EMP1 EMP2 EMP3 EMSY EMSY-DT ENAH ENAM ENC1
ENDOD1 ENDOG ENDOV ENG ENKD1 ENKUR ENO1 ENO1-AS1 ENO2 ENO3 ENOPH1 ENOSF1 ENOX2 ENPP3 ENPP4 ENSA ENSG00000004866 ENSG00000063587 ENSG00000064489 ENSG00000100101 ENSG00000103472 ENSG00000105793 ENSG00000105889 ENSG00000106540 ENSG00000111671
ENSG00000111780 ENSG00000111850 ENSG00000112541 ENSG00000115239 ENSG00000116957 ENSG00000119812 ENSG00000120709 ENSG00000122043 ENSG00000124224 ENSG00000124593 ENSG00000130703 ENSG00000133961 ENSG00000139323 ENSG00000140650 ENSG00000141858 ENSG00000141979 ENSG00000144455 ENSG00000144785 ENSG00000145391 ENSG00000145979 ENSG00000146521 ENSG00000148362 ENSG00000149557 ENSG00000150526 ENSG00000151067
ENSG00000151327 ENSG00000152926 ENSG00000154874 ENSG00000156273 ENSG00000158169 ENSG00000158747 ENSG00000159216 ENSG00000159239 ENSG00000163156 ENSG00000163602 ENSG00000164053 ENSG00000166272 ENSG00000166848 ENSG00000167774 ENSG00000167807 ENSG00000168852 ENSG00000169093 ENSG00000170919 ENSG00000171570 ENSG00000174840 ENSG00000175841 ENSG00000176222 ENSG00000176700 ENSG00000176912 ENSG00000176933
ENSG00000177337 ENSG00000178636 ENSG00000178734 ENSG00000178882 ENSG00000180385 ENSG00000181135 ENSG00000181222 ENSG00000182057 ENSG00000182257 ENSG00000182621 ENSG00000183308 ENSG00000183514 ENSG00000184220 ENSG00000184414 ENSG00000186184 ENSG00000186301 ENSG00000186448 ENSG00000186854 ENSG00000187536 ENSG00000188002 ENSG00000188185 ENSG00000188365 ENSG00000196096 ENSG00000196295 ENSG00000196605
ENSG00000196741 ENSG00000196826 ENSG00000196951 ENSG00000197099 ENSG00000197182 ENSG00000197536 ENSG00000197912 ENSG00000197943 ENSG00000198106 ENSG00000198948 ENSG00000200084 ENSG00000200649 ENSG00000202360 ENSG00000203321 ENSG00000203441 ENSG00000203497 ENSG00000203546 ENSG00000203761 ENSG00000203804 ENSG00000204403 ENSG00000204685 ENSG00000205464 ENSG00000205534 ENSG00000205794 ENSG00000206828
ENSG00000211673 ENSG00000212127 ENSG00000212978 ENSG00000213063 ENSG00000213117 ENSG00000213160 ENSG00000213297 ENSG00000213433 ENSG00000213707 ENSG00000213877 ENSG00000213888 ENSG00000213904 ENSG00000214145 ENSG00000214189 ENSG00000214265 ENSG00000214347 ENSG00000214439 ENSG00000214533 ENSG00000214559 ENSG00000214581 ENSG00000214646 ENSG00000214796 ENSG00000214826 ENSG00000215067 ENSG00000215154
ENSG00000215156 ENSG00000215158 ENSG00000215440 ENSG00000215447 ENSG00000215464 ENSG00000215483 ENSG00000215838 ENSG00000215878 ENSG00000216621 ENSG00000216775 ENSG00000217488 ENSG00000217746 ENSG00000217801 ENSG00000217825 ENSG00000217862 ENSG00000218180 ENSG00000218672 ENSG00000220804 ENSG00000221990 ENSG00000222439 ENSG00000223473 ENSG00000223475 ENSG00000223478 ENSG00000223508 ENSG00000223509
ENSG00000223546 ENSG00000223605 ENSG00000223635 ENSG00000223653 ENSG00000223725 ENSG00000223734 ENSG00000223745 ENSG00000223768 ENSG00000223797 ENSG00000223799 ENSG00000223935 ENSG00000223946 ENSG00000224032 ENSG00000224043 ENSG00000224063 ENSG00000224086 ENSG00000224093 ENSG00000224157 ENSG00000224167 ENSG00000224187 ENSG00000224220 ENSG00000224311 ENSG00000224358 ENSG00000224427 ENSG00000224441
ENSG00000224459 ENSG00000224467 ENSG00000224505 ENSG00000224565 ENSG00000224579 ENSG00000224616 ENSG00000224647 ENSG00000224666 ENSG00000224786 ENSG00000224897 ENSG00000224988 ENSG00000225039 ENSG00000225138 ENSG00000225205 ENSG00000225264 ENSG00000225350 ENSG00000225422 ENSG00000225506 ENSG00000225511 ENSG00000225642 ENSG00000225727 ENSG00000225760 ENSG00000225779 ENSG00000225806 ENSG00000225808
ENSG00000225850 ENSG00000225880 ENSG00000225885 ENSG00000225914 ENSG00000225938 ENSG00000225975 ENSG00000225979 ENSG00000225981 ENSG00000226016 ENSG00000226025 ENSG00000226046 ENSG00000226199 ENSG00000226200 ENSG00000226314 ENSG00000226355 ENSG00000226386 ENSG00000226419 ENSG00000226441 ENSG00000226465 ENSG00000226756 ENSG00000226803 ENSG00000226853 ENSG00000226856 ENSG00000226864 ENSG00000226944
ENSG00000227028 ENSG00000227036 ENSG00000227038 ENSG00000227110 ENSG00000227123 ENSG00000227201 ENSG00000227215 ENSG00000227398 ENSG00000227482 ENSG00000227492 ENSG00000227540 ENSG00000227543 ENSG00000227671 ENSG00000227775 ENSG00000227799 ENSG00000227873 ENSG00000227925 ENSG00000227946 ENSG00000228043 ENSG00000228065 ENSG00000228074 ENSG00000228085 ENSG00000228144 ENSG00000228175 ENSG00000228201
ENSG00000228242 ENSG00000228265 ENSG00000228274 ENSG00000228288 ENSG00000228293 ENSG00000228323 ENSG00000228327 ENSG00000228358 ENSG00000228393 ENSG00000228404 ENSG00000228485 ENSG00000228624 ENSG00000228709 ENSG00000228782 ENSG00000228801 ENSG00000228839 ENSG00000229097 ENSG00000229167 ENSG00000229273 ENSG00000229291 ENSG00000229299 ENSG00000229334 ENSG00000229388 ENSG00000229539 ENSG00000229582
ENSG00000229599 ENSG00000229666 ENSG00000229766 ENSG00000229782 ENSG00000229862 ENSG00000229931 ENSG00000229947 ENSG00000229970 ENSG00000229989 ENSG00000230021 ENSG00000230124 ENSG00000230140 ENSG00000230185 ENSG00000230201 ENSG00000230212 ENSG00000230216 ENSG00000230284 ENSG00000230310 ENSG00000230415 ENSG00000230438 ENSG00000230521 ENSG00000230530 ENSG00000230555 ENSG00000230607 ENSG00000230612
ENSG00000230617 ENSG00000230630 ENSG00000230641 ENSG00000230658 ENSG00000230695 ENSG00000230764 ENSG00000231154 ENSG00000231160 ENSG00000231170 ENSG00000231188 ENSG00000231294 ENSG00000231304 ENSG00000231441 ENSG00000231471 ENSG00000231533 ENSG00000231544 ENSG00000231584 ENSG00000231625 ENSG00000231711 ENSG00000231770 ENSG00000231840 ENSG00000231856 ENSG00000231881 ENSG00000232065 ENSG00000232098
ENSG00000232104 ENSG00000232136 ENSG00000232369 ENSG00000232445 ENSG00000232489 ENSG00000232701 ENSG00000232713 ENSG00000232722 ENSG00000232793 ENSG00000232873 ENSG00000232874 ENSG00000233058 ENSG00000233170 ENSG00000233203 ENSG00000233246 ENSG00000233396 ENSG00000233509 ENSG00000233547 ENSG00000233594 ENSG00000233626 ENSG00000233672 ENSG00000233695 ENSG00000233766 ENSG00000233797 ENSG00000233806
ENSG00000233871 ENSG00000233885 ENSG00000233937 ENSG00000233974 ENSG00000234036 ENSG00000234062 ENSG00000234174 ENSG00000234311 ENSG00000234494 ENSG00000234509 ENSG00000234663 ENSG00000234690 ENSG00000234695 ENSG00000234771 ENSG00000234784 ENSG00000234816 ENSG00000234961 ENSG00000234999 ENSG00000235084 ENSG00000235151 ENSG00000235159 ENSG00000235189 ENSG00000235214 ENSG00000235354 ENSG00000235501
ENSG00000235513 ENSG00000235679 ENSG00000235790 ENSG00000235924 ENSG00000235944 ENSG00000235945 ENSG00000235997 ENSG00000236021 ENSG00000236153 ENSG00000236200 ENSG00000236269 ENSG00000236411 ENSG00000236514 ENSG00000236519 ENSG00000236540 ENSG00000236617 ENSG00000236677 ENSG00000236714 ENSG00000236940 ENSG00000237004 ENSG00000237021 ENSG00000237054 ENSG00000237126 ENSG00000237276 ENSG00000237298
ENSG00000237301 ENSG00000237436 ENSG00000237499 ENSG00000237522 ENSG00000237645 ENSG00000237753 ENSG00000237775 ENSG00000237797 ENSG00000237854 ENSG00000237864 ENSG00000237945 ENSG00000237980 ENSG00000238018 ENSG00000238045 ENSG00000238058 ENSG00000238059 ENSG00000238081 ENSG00000238108 ENSG00000238123 ENSG00000238287 ENSG00000238290 ENSG00000239280 ENSG00000239500 ENSG00000239523 ENSG00000239569
ENSG00000239873 ENSG00000239969 ENSG00000239985 ENSG00000240006 ENSG00000240050 ENSG00000240063 ENSG00000240790 ENSG00000240875 ENSG00000241641 ENSG00000241990 ENSG00000242073 ENSG00000242097 ENSG00000242242 ENSG00000242244 ENSG00000242337 ENSG00000242444 ENSG00000242640 ENSG00000242759 ENSG00000243024 ENSG00000243193 ENSG00000243243 ENSG00000243501 ENSG00000244031 ENSG00000244036 ENSG00000244039
ENSG00000244239 ENSG00000244513 ENSG00000244560 ENSG00000244573 ENSG00000244619 ENSG00000244627 ENSG00000244879 ENSG00000245059 ENSG00000245112 ENSG00000245281 ENSG00000245322 ENSG00000245468 ENSG00000245552 ENSG00000245694 ENSG00000245750 ENSG00000245904 ENSG00000245910 ENSG00000245958 ENSG00000246250 ENSG00000246263 ENSG00000246323 ENSG00000246560 ENSG00000246575 ENSG00000246889 ENSG00000246982
ENSG00000247134 ENSG00000247199 ENSG00000247317 ENSG00000247324 ENSG00000247735 ENSG00000248092 ENSG00000248101 ENSG00000248121 ENSG00000248126 ENSG00000248161 ENSG00000248235 ENSG00000248275 ENSG00000248278 ENSG00000248717 ENSG00000248795 ENSG00000248861 ENSG00000248924 ENSG00000248925 ENSG00000249085 ENSG00000249141 ENSG00000249240 ENSG00000249249 ENSG00000249372 ENSG00000249494 ENSG00000249519
ENSG00000249572 ENSG00000249599 ENSG00000249673 ENSG00000249679 ENSG00000249740 ENSG00000249773 ENSG00000249786 ENSG00000249898 ENSG00000249904 ENSG00000250061 ENSG00000250159 ENSG00000250222 ENSG00000250264 ENSG00000250299 ENSG00000250306 ENSG00000250330 ENSG00000250349 ENSG00000250362 ENSG00000250485 ENSG00000250622 ENSG00000250644 ENSG00000250666 ENSG00000250727 ENSG00000250760 ENSG00000250767
ENSG00000250862 ENSG00000250900 ENSG00000250938 ENSG00000251012 ENSG00000251015 ENSG00000251131 ENSG00000251161 ENSG00000251187 ENSG00000251298 ENSG00000251317 ENSG00000251322 ENSG00000251345 ENSG00000251396 ENSG00000251445 ENSG00000251450 ENSG00000251535 ENSG00000251537 ENSG00000251569 ENSG00000251680 ENSG00000252139 ENSG00000252211 ENSG00000252839 ENSG00000253124 ENSG00000253133 ENSG00000253218
ENSG00000253320 ENSG00000253382 ENSG00000253390 ENSG00000253395 ENSG00000253552 ENSG00000253553 ENSG00000253582 ENSG00000253603 ENSG00000253618 ENSG00000253630 ENSG00000253633 ENSG00000253695 ENSG00000253720 ENSG00000253993 ENSG00000254027 ENSG00000254080 ENSG00000254333 ENSG00000254376 ENSG00000254481 ENSG00000254483 ENSG00000254635 ENSG00000254638 ENSG00000254678 ENSG00000254692 ENSG00000254732
ENSG00000254762 ENSG00000254779 ENSG00000254780 ENSG00000254791 ENSG00000254854 ENSG00000254860 ENSG00000254887 ENSG00000254929 ENSG00000254966 ENSG00000254979 ENSG00000255045 ENSG00000255073 ENSG00000255104 ENSG00000255121 ENSG00000255139 ENSG00000255145 ENSG00000255198 ENSG00000255215 ENSG00000255234 ENSG00000255236 ENSG00000255254 ENSG00000255292 ENSG00000255326 ENSG00000255339 ENSG00000255354
ENSG00000255432 ENSG00000255439 ENSG00000255507 ENSG00000255508 ENSG00000255513 ENSG00000255517 ENSG00000255663 ENSG00000255704 ENSG00000255714 ENSG00000255727 ENSG00000255730 ENSG00000255835 ENSG00000255872 ENSG00000255921 ENSG00000255992 ENSG00000256028 ENSG00000256030 ENSG00000256044 ENSG00000256073 ENSG00000256083 ENSG00000256100 ENSG00000256206 ENSG00000256343 ENSG00000256377 ENSG00000256407
ENSG00000256500 ENSG00000256514 ENSG00000256566 ENSG00000256591 ENSG00000256632 ENSG00000256646 ENSG00000256825 ENSG00000256861 ENSG00000256927 ENSG00000256950 ENSG00000256966 ENSG00000257052 ENSG00000257065 ENSG00000257135 ENSG00000257155 ENSG00000257221 ENSG00000257252 ENSG00000257303 ENSG00000257355 ENSG00000257379 ENSG00000257433 ENSG00000257476 ENSG00000257488 ENSG00000257545 ENSG00000257611
ENSG00000257718 ENSG00000257800 ENSG00000257839 ENSG00000257921 ENSG00000258017 ENSG00000258082 ENSG00000258101 ENSG00000258186 ENSG00000258256 ENSG00000258285 ENSG00000258311 ENSG00000258325 ENSG00000258376 ENSG00000258380 ENSG00000258404 ENSG00000258445 ENSG00000258446 ENSG00000258457 ENSG00000258465 ENSG00000258529 ENSG00000258531 ENSG00000258539 ENSG00000258623 ENSG00000258633 ENSG00000258653
ENSG00000258658 ENSG00000258674 ENSG00000258677 ENSG00000258691 ENSG00000258704 ENSG00000258728 ENSG00000258769 ENSG00000258777 ENSG00000258881 ENSG00000258924 ENSG00000258957 ENSG00000258982 ENSG00000258999 ENSG00000259003 ENSG00000259053 ENSG00000259066 ENSG00000259080 ENSG00000259088 ENSG00000259132 ENSG00000259164 ENSG00000259171 ENSG00000259215 ENSG00000259242 ENSG00000259251 ENSG00000259275
ENSG00000259316 ENSG00000259347 ENSG00000259349 ENSG00000259424 ENSG00000259467 ENSG00000259522 ENSG00000259577 ENSG00000259595 ENSG00000259635 ENSG00000259637 ENSG00000259685 ENSG00000259687 ENSG00000259717 ENSG00000259753 ENSG00000259763 ENSG00000259784 ENSG00000259788 ENSG00000259826 ENSG00000259827 ENSG00000259843 ENSG00000259867 ENSG00000259943 ENSG00000259953 ENSG00000259984 ENSG00000260000
ENSG00000260007 ENSG00000260018 ENSG00000260093 ENSG00000260101 ENSG00000260148 ENSG00000260156 ENSG00000260170 ENSG00000260213 ENSG00000260219 ENSG00000260233 ENSG00000260249 ENSG00000260281 ENSG00000260282 ENSG00000260342 ENSG00000260352 ENSG00000260404 ENSG00000260430 ENSG00000260443 ENSG00000260469 ENSG00000260475 ENSG00000260493 ENSG00000260519 ENSG00000260526 ENSG00000260537 ENSG00000260549
ENSG00000260572 ENSG00000260608 ENSG00000260657 ENSG00000260669 ENSG00000260714 ENSG00000260729 ENSG00000260735 ENSG00000260742 ENSG00000260774 ENSG00000260778 ENSG00000260828 ENSG00000260851 ENSG00000260874 ENSG00000260927 ENSG00000260992 ENSG00000261002 ENSG00000261029 ENSG00000261045 ENSG00000261067 ENSG00000261071 ENSG00000261147 ENSG00000261202 ENSG00000261220 ENSG00000261242 ENSG00000261333
ENSG00000261420 ENSG00000261423 ENSG00000261427 ENSG00000261431 ENSG00000261459 ENSG00000261471 ENSG00000261485 ENSG00000261553 ENSG00000261575 ENSG00000261595 ENSG00000261717 ENSG00000261725 ENSG00000261832 ENSG00000261884 ENSG00000261886 ENSG00000262001 ENSG00000262008 ENSG00000262067 ENSG00000262099 ENSG00000262304 ENSG00000262352 ENSG00000262481 ENSG00000262583 ENSG00000262587 ENSG00000262633
ENSG00000262660 ENSG00000262678 ENSG00000262728 ENSG00000262810 ENSG00000262879 ENSG00000263020 ENSG00000263212 ENSG00000263293 ENSG00000263307 ENSG00000263620 ENSG00000263627 ENSG00000263809 ENSG00000263884 ENSG00000263917 ENSG00000263963 ENSG00000264066 ENSG00000264070 ENSG00000264148 ENSG00000264187 ENSG00000264300 ENSG00000264345 ENSG00000264538 ENSG00000264545 ENSG00000264668 ENSG00000264772
ENSG00000264920 ENSG00000265008 ENSG00000265257 ENSG00000265342 ENSG00000265356 ENSG00000265818 ENSG00000266036 ENSG00000266256 ENSG00000266356 ENSG00000266441 ENSG00000266561 ENSG00000266673 ENSG00000266865 ENSG00000266913 ENSG00000266929 ENSG00000266950 ENSG00000266969 ENSG00000267001 ENSG00000267002 ENSG00000267022 ENSG00000267059 ENSG00000267140 ENSG00000267144 ENSG00000267179 ENSG00000267188
ENSG00000267191 ENSG00000267199 ENSG00000267228 ENSG00000267261 ENSG00000267265 ENSG00000267268 ENSG00000267269 ENSG00000267278 ENSG00000267299 ENSG00000267318 ENSG00000267321 ENSG00000267322 ENSG00000267334 ENSG00000267340 ENSG00000267360 ENSG00000267389 ENSG00000267395 ENSG00000267416 ENSG00000267422 ENSG00000267446 ENSG00000267475 ENSG00000267477 ENSG00000267519 ENSG00000267530 ENSG00000267552
ENSG00000267581 ENSG00000267582 ENSG00000267583 ENSG00000267598 ENSG00000267640 ENSG00000267676 ENSG00000267740 ENSG00000267751 ENSG00000267778 ENSG00000267827 ENSG00000267852 ENSG00000267858 ENSG00000267905 ENSG00000267986 ENSG00000268061 ENSG00000268107 ENSG00000268133 ENSG00000268163 ENSG00000268173 ENSG00000268186 ENSG00000268266 ENSG00000268364 ENSG00000268400 ENSG00000268643 ENSG00000268750
ENSG00000268790 ENSG00000268797 ENSG00000268858 ENSG00000268870 ENSG00000268889 ENSG00000269025 ENSG00000269026 ENSG00000269038 ENSG00000269054 ENSG00000269107 ENSG00000269110 ENSG00000269130 ENSG00000269145 ENSG00000269303 ENSG00000269307 ENSG00000269388 ENSG00000269403 ENSG00000269473 ENSG00000269476 ENSG00000269514 ENSG00000269533 ENSG00000269547 ENSG00000269590 ENSG00000269646 ENSG00000269749
ENSG00000269755 ENSG00000269859 ENSG00000269921 ENSG00000269954 ENSG00000269961 ENSG00000270024 ENSG00000270069 ENSG00000270136 ENSG00000270149 ENSG00000270177 ENSG00000270316 ENSG00000270332 ENSG00000270344 ENSG00000270354 ENSG00000270419 ENSG00000270506 ENSG00000270558 ENSG00000270562 ENSG00000270604 ENSG00000270673 ENSG00000270705 ENSG00000270753 ENSG00000270761 ENSG00000270775 ENSG00000270876
ENSG00000270896 ENSG00000271002 ENSG00000271040 ENSG00000271086 ENSG00000271099 ENSG00000271119 ENSG00000271200 ENSG00000271335 ENSG00000271361 ENSG00000271380 ENSG00000271385 ENSG00000271395 ENSG00000271490 ENSG00000271511 ENSG00000271538 ENSG00000271558 ENSG00000271576 ENSG00000271581 ENSG00000271654 ENSG00000271727 ENSG00000271741 ENSG00000271784 ENSG00000271849 ENSG00000271853 ENSG00000271855
ENSG00000271888 ENSG00000271918 ENSG00000271938 ENSG00000271949 ENSG00000271980 ENSG00000271991 ENSG00000272081 ENSG00000272086 ENSG00000272104 ENSG00000272139 ENSG00000272145 ENSG00000272146 ENSG00000272162 ENSG00000272192 ENSG00000272195 ENSG00000272205 ENSG00000272269 ENSG00000272273 ENSG00000272277 ENSG00000272282 ENSG00000272384 ENSG00000272410 ENSG00000272438 ENSG00000272459 ENSG00000272476
ENSG00000272523 ENSG00000272524 ENSG00000272525 ENSG00000272556 ENSG00000272562 ENSG00000272617 ENSG00000272645 ENSG00000272647 ENSG00000272657 ENSG00000272662 ENSG00000272663 ENSG00000272677 ENSG00000272693 ENSG00000272721 ENSG00000272741 ENSG00000272752 ENSG00000272762 ENSG00000272772 ENSG00000272822 ENSG00000272853 ENSG00000272888 ENSG00000272894 ENSG00000272896 ENSG00000272916 ENSG00000272921
ENSG00000272931 ENSG00000272933 ENSG00000272967 ENSG00000272969 ENSG00000272980 ENSG00000272994 ENSG00000273004 ENSG00000273015 ENSG00000273062 ENSG00000273084 ENSG00000273106 ENSG00000273129 ENSG00000273154 ENSG00000273155 ENSG00000273184 ENSG00000273217 ENSG00000273249 ENSG00000273269 ENSG00000273270 ENSG00000273297 ENSG00000273299 ENSG00000273340 ENSG00000273345 ENSG00000273432 ENSG00000273472
ENSG00000273537 ENSG00000273571 ENSG00000273596 ENSG00000273654 ENSG00000273674 ENSG00000273724 ENSG00000273734 ENSG00000273796 ENSG00000273961 ENSG00000274075 ENSG00000274086 ENSG00000274259 ENSG00000274310 ENSG00000274322 ENSG00000274396 ENSG00000274430 ENSG00000274605 ENSG00000274721 ENSG00000274760 ENSG00000274864 ENSG00000274884 ENSG00000274922 ENSG00000274934 ENSG00000275198 ENSG00000275294
ENSG00000275372 ENSG00000275395 ENSG00000275437 ENSG00000275645 ENSG00000275646 ENSG00000275674 ENSG00000276087 ENSG00000276100 ENSG00000276116 ENSG00000276141 ENSG00000276185 ENSG00000276302 ENSG00000276496 ENSG00000276528 ENSG00000276771 ENSG00000276784 ENSG00000276805 ENSG00000276991 ENSG00000277013 ENSG00000277035 ENSG00000277072 ENSG00000277108 ENSG00000277444 ENSG00000277460 ENSG00000277465
ENSG00000277502 ENSG00000277511 ENSG00000277524 ENSG00000277583 ENSG00000277599 ENSG00000277602 ENSG00000277718 ENSG00000277752 ENSG00000277782 ENSG00000277830 ENSG00000277922 ENSG00000277968 ENSG00000277986 ENSG00000278013 ENSG00000278020 ENSG00000278050 ENSG00000278104 ENSG00000278144 ENSG00000278334 ENSG00000278852 ENSG00000278864 ENSG00000278879 ENSG00000278952 ENSG00000278962 ENSG00000278966
